Organism: Saccharomyces cerevisiae S288C
Source: Alliance of Genome Resources disease annotations
Evidence codes: IEA electronic annotation; IMP mutant phenotype; ISS sequence or structural similarity

Associated genes (91):
- ACT1 (actin): marker via orthology, IEA based on Acta2 (Rno), Actb (Rno)
- IZH1 (PAQR-type receptor): marker via orthology, IEA based on Adipor2 (Rno)
- HXK2 (hexokinase 2): implicated via orthology, IEA based on Gck (Rno)
- CCC2 (Cu(2+)-transporting P-type ATPase CCC2): implicated via orthology, IEA based on Atp7b (Rno)
- HST1 (histone deacetylase HST1): marker via orthology, IEA based on Sirt1 (Rno)
- RIM11 (serine/threonine protein kinase RIM11): implicated via orthology, IEA based on Gsk3b (Rno)
- MUP1 (Mup1p): marker via orthology, IEA based on Slc7a5 (Rno)
- SOD2 (superoxide dismutase SOD2): implicated via orthology, IEA based on SOD2 (Hsa); IEA based on Sod2 (Rno)
- ALD4 (aldehyde dehydrogenase (NADP(+)) ALD4): implicated via orthology, IEA based on ALDH2 (Hsa) | marker via orthology, IEA based on Aldh2 (Rno)
- EST2 (telomerase reverse transcriptase): implicated via orthology, IEA based on TERT (Hsa)
- GPH1 (glycogen phosphorylase): implicated via orthology, IEA based on PYGL (Hsa), Pygl (Rno)
- GTB1 (Gtb1p): implicated via orthology, IEA based on PRKCSH (Hsa)
- VPS1 (dynamin-like GTPase VPS1): implicated via orthology, IEA based on MX1 (Hsa)
- FZO1 (mitofusin): marker via orthology, IEA based on Mfn2 (Rno)
- RPS9B (40S ribosomal protein uS4 RPS9B): marker via orthology, IEA based on Rps9 (Rno)
- HEM12 (uroporphyrinogen decarboxylase HEM12): marker via orthology, IEA based on Urod (Rno)
- GLR1 (glutathione-disulfide reductase GLR1): marker via orthology, IEA based on Gsr (Rno)
- ALD2 (aldehyde dehydrogenase (NAD(+)) ALD2): marker via orthology, IEA based on Aldh2 (Rno) | implicated via orthology, IEA based on ALDH2 (Hsa)
- EMI2 (putative glucokinase): implicated via orthology, IEA based on Gck (Rno)
- SCO1 (Cu-binding protein SCO1): implicated, IMP PMID:30038027; ISS based on SCO1 (Hsa) PMID:30038027
- HEM13 (coproporphyrinogen oxidase): marker via orthology, IEA based on Cpox (Rno) | implicated via orthology, IEA based on CPOX (Hsa)
- MUP3 (Mup3p): marker via orthology, IEA based on Slc7a5 (Rno)
- MRK1 (putative serine/threonine protein kinase MRK1): implicated via orthology, IEA based on Gsk3b (Rno)
- RPS9A (40S ribosomal protein uS4 RPS9A): marker via orthology, IEA based on Rps9 (Rno)
- CTA1 (catalase A): marker via orthology, IEA based on Cat (Rno)
- COX2 (cytochrome c oxidase subunit 2): marker via orthology, IEA based on Mt-co2 (Rno)
- ATP1 (F1F0 ATP synthase subunit alpha): marker via orthology, IEA based on Atp5f1a (Rno)
- ALT2 (alanine transaminase ALT2): marker via orthology, IEA based on Gpt (Rno), Gpt2 (Rno)
- NPP2 (nucleotide diphosphatase/phosphodiesterase NPP2): marker via orthology, IEA based on Enpp2 (Rno)
- HEM14 (oxygen-dependent protoporphyrinogen oxidase): implicated via orthology, IEA based on PPOX (Hsa)
- GLT1 (glutamate synthase (NADH)): marker via orthology, IEA based on Dpyd (Rno)
- RPS10A (40S ribosomal protein eS10 RPS10A): marker via orthology, IEA based on Rps10 (Rno)
- YCF1 (ATP-binding cassette glutathione S-conjugate transporter YCF1): implicated via orthology, IEA based on ABCC2 (Hsa) | marker via orthology, IEA based on ABCC2 (Hsa)
- HTA1 (histone H2A): implicated via orthology, IEA based on H2ax (Rno)
- ADP1 (putative ATP-dependent permease ADP1): marker via orthology, IEA based on Abcg2 (Rno)
- ALD5 (aldehyde dehydrogenase (NAD(P)(+)) ALD5): implicated via orthology, IEA based on ALDH2 (Hsa)
- CIT2 (citrate (Si)-synthase CIT2): implicated via orthology, IEA based on Cs (Rno)
- HEM3 (hydroxymethylbilane synthase): marker via orthology, IEA based on Hmbs (Rno)
- HOG1 (mitogen-activated protein kinase HOG1): marker via orthology, IEA based on Mapk8 (Rno)
- CIT1 (citrate (Si)-synthase CIT1): implicated via orthology, IEA based on Cs (Rno)
- CTT1 (catalase T): marker via orthology, IEA based on Cat (Rno)
- SSU72 (RNA polymerase II subunit A C-terminal domain phosphatase): implicated via orthology, IEA based on Ssu72 (Mmu)
- CIT3 (citrate (Si)-synthase CIT3): implicated via orthology, IEA based on Cs (Rno)
- SSA4 (Hsp70 family chaperone SSA4): marker via orthology, IEA based on Hspa8 (Rno)
- GLN1 (glutamate--ammonia ligase): marker via orthology, IEA based on GLUL (Hsa)
- MET13 (methylenetetrahydrofolate reductase (NAD(P)H) MET13): implicated via orthology, IEA based on MTHFR (Hsa)
- ZWF1 (glucose-6-phosphate dehydrogenase): marker via orthology, IEA based on G6pd (Rno)
- GLK1 (glucokinase): implicated via orthology, IEA based on Gck (Rno)
- RPS10B (40S ribosomal protein eS10 RPS10B): marker via orthology, IEA based on Rps10 (Rno)
- RPS6A (40S ribosomal protein eS6 RPS6A): marker via orthology, IEA based on Rps6 (Rno)
- ALD3 (aldehyde dehydrogenase (NAD(+)) ALD3): implicated via orthology, IEA based on ALDH2 (Hsa) | marker via orthology, IEA based on Aldh2 (Rno)
- SLM3 (tRNA-5-taurinomethyluridine 2-sulfurtransferase): implicated via orthology, IEA based on Trmu (Mmu)
- GTT2 (glutathione transferase GTT2): implicated via orthology, IEA based on GSTT1 (Hsa)
- SIR2 (NAD-dependent histone deacetylase SIR2): marker via orthology, IEA based on Sirt1 (Rno)
- HEM2 (porphobilinogen synthase HEM2): marker via orthology, IEA based on Alad (Rno)
- HEM15 (ferrochelatase HEM15): marker via orthology, IEA based on Fech (Rno)
- YNR021W (uncharacterized protein): implicated via orthology, IEA based on CCDC47 (Hsa)
- SOD1 (superoxide dismutase SOD1): implicated via orthology, IEA based on SOD1 (Hsa)
- NUC1 (ribonuclease): marker via orthology, IEA based on Endog (Rno)
- ECM38 (gamma-glutamyltransferase): marker via orthology, IEA based on Ggt1 (Rno)
- ERV1 (flavin-linked sulfhydryl oxidase): marker via orthology, IEA based on Gfer (Rno) | implicated via orthology, IEA based on GFER (Hsa), Gfer (Rno)
- POL30 (proliferating cell nuclear antigen): marker via orthology, IEA based on Pcna (Rno)
- CPA2 (carbamoyl-phosphate synthase (glutamine-hydrolyzing) CPA2): marker via orthology, IEA based on Cps1 (Rno)
- RPS6B (40S ribosomal protein eS6 RPS6B): marker via orthology, IEA based on Rps6 (Rno)
- MES1 (methionine--tRNA ligase MES1): implicated via orthology, IEA based on MARS1 (Hsa)
- AAH1 (adenine deaminase): marker via orthology, IEA based on Ada (Rno)
- ALT1 (alanine transaminase ALT1): marker via orthology, IEA based on Gpt (Rno), Gpt2 (Rno)
- SNF1 (AMP-activated serine/threonine-protein kinase catalytic subunit SNF1): marker via orthology, IEA based on Prkaa1 (Rno)
- HMX1 (Hmx1p): marker via orthology, IEA based on Hmox1 (Rno)
- ERG13 (hydroxymethylglutaryl-CoA synthase): marker via orthology, IEA based on Hmgcs2 (Rno)
- IZH3 (Izh3p): marker via orthology, IEA based on Adipor2 (Rno)
- ARG4 (argininosuccinate lyase ARG4): marker via orthology, IEA based on Asl (Rno)
- ARG1 (argininosuccinate synthase): marker via orthology, IEA based on Ass1 (Rno)
- HXK1 (hexokinase 1): implicated via orthology, IEA based on Gck (Rno)
- SSA1 (Hsp70 family ATPase SSA1): marker via orthology, IEA based on Hspa8 (Rno)
- MIP1 (DNA-directed DNA polymerase gamma MIP1): implicated via orthology, IEA based on POLG (Hsa), Polg (Rno)
- ATP2 (F1F0 ATP synthase subunit beta): marker via orthology, IEA based on Atp5f1b (Rno)
- NPP1 (nucleotide diphosphatase/phosphodiesterase NPP1): marker via orthology, IEA based on Enpp2 (Rno)
- ADK2 (adenylate kinase ADK2): marker via orthology, IEA based on Ak4 (Rno)
- LRO1 (phospholipid:diacylglycerol acyltransferase): marker via orthology, IEA based on Lcat (Rno)
- SSA3 (Hsp70 family ATPase SSA3): marker via orthology, IEA based on Hspa8 (Rno)
- MET12 (methylenetetrahydrofolate reductase (NAD(P)H) MET12): implicated via orthology, IEA based on MTHFR (Hsa)
- ECM14 (putative metallocarboxypeptidase): marker via orthology, IEA based on Cpb2 (Rno)
- ARG3 (ornithine carbamoyltransferase): marker via orthology, IEA based on Otc (Rno)
- ABF2 (DNA-binding protein ABF2): marker via orthology, IEA based on Hmgb1 (Rno)
- GSH1 (glutamate--cysteine ligase): implicated via orthology, IEA based on Gclc (Rno)
- YDJ1 (type I HSP40 co-chaperone YDJ1): marker via orthology, IEA based on Dnaja2 (Rno)
- CAR1 (arginase): marker via orthology, IEA based on Arg1 (Rno)
- ALD6 (aldehyde dehydrogenase (NADP(+)) ALD6): marker via orthology, IEA based on Aldh2 (Rno) | implicated via orthology, IEA based on ALDH2 (Hsa)
- STE6 (ATP-binding cassette a-factor transporter STE6): implicated via orthology, IEA based on ABCB1 (Hsa); IEA based on ABCB11 (Hsa)
- SSA2 (Hsp70 family chaperone SSA2): marker via orthology, IEA based on Hspa8 (Rno)

Further genes annotated to more specific terms (246):
TPK2, HEM4, GDH1, BPT1, OLE1, NOP13, ARP3, TSC11, NSG2, TRX1, ATG5, MMF1, CTR2, TRX3, CKS1, CTR3, IDP2, CDC19, STH1, HSH155, YPK3, TRX2, TEP1, ROT2, RAD6,
YDC1, MCX1, SAM50, CYC8, IDP3, SMF3, MRL1, UBR1, RPD3, COX1, IQG1, HSH49, ATG8, YOL075C, SFH1, ADE4, ACC1, GCN5, TOR1, YBR053C, ERG5, HMG1, MRE11, NAP1, MIF2,
PEX1, SYM1, ZRC1, AVT5, BUD16, SAM4, ATP4, FIS1, GSY2, STE23, PDI1, UBR2, PLB3, MYO4, IKS1, DNF1, PEX9, SST2, TIP20, ATG12, COY1, PLB2, RUB1, MEF1, APT1,
RAD52, PBS2, YJR096W, PEX11, FAT1, RIM8, DBP1, ERG24, HEM1, MCD1, MPS1, KAR2, SNF2, SWI3, BI4, YNG2, SNF5, MTD1, TRE1, PEX12, FOL2, SNU114, ASN2, VPS33, HAM1,
ALG8, TYE7, CDC15, ALY1, CDC4, NSR1, NTG1, IDP1, RHO1, NSP1, TPK1, STE7, HMS1, PDC2, HRD1, PXA1, IPL1, HNT2, UTP4, FRE5, URA2, RAD10, YPC1, SEC63, GDH3,
MHT1, PXR1, OPI3, POL2, BI3, SMC3, RRI1, FRE8, NTG2, PRP45, NHP10, NUF2, FUS3, PEX14, PLC1, PEX6, CMK1, ALY2, HDA1, CSR2, PEP4, CDC60, MGM1, HSC82, PAC1,
ROG3, LDB19, NPL3, CDC21, ARE2, AIM14, SPO1, TPK3, PHO8, ROD1, GSY1, SMF1, RPN8, DNF2, HYM1, CSE4, AGC1, STE24, HMG2, DAP1, PEX13, PEX5, RAD50, HST2, RSC8,
SMF2, ATG7, BI2, AI5_ALPHA, CRM1, PHO23, VPS30, CMK2, SSE2, AI4, PEX2, PKC1, SCH9, HSP82, HMF1, COT1, BNA2, BCK1, CDC28, RLI1, SUI2, CTS2, PEX10, RAD3, FMS1,
FKH1, GUA1, MYO2, RPN11, PEX3, SME1, ADE6, DGA1, APT2, PLB1, LAG1, MSN5, KSS1, YKE4, DED1, SNU66, IRE1, JHD2, YPR1, COB, ARE1, PYK2, EUG1, AQY1, VPS75,
TOR2, NSG1, CTK1, PEX19, SET2, ASN1, MCM1, POX1, SWT21, GCY1, HOS2, MCM7, BUD2, HFA1, ARA1, ECM21, CAK1, OGG1, SPE1, ADO1, NMA111

Disease: liver disease
Pathological processes of the LIVER.
Identifier: DOID:409
Synonyms: disorder of liver; hepatic disorder; liver diseases; Liver Dysfunction; Liver Dysfunctions
Parent terms: is a endocrine system disease; is a hepatobiliary disease
Child terms with annotated genes: polycystic liver disease (5); liver glycogen storage disease (2); alcohol-associated liver disease (33); mitochondrial DNA depletion syndrome 6 (1); alpha 1-antitrypsin deficiency (1); opisthorchiasis (1); intrahepatic cholestasis (25); hepatitis (30); hepatic vascular disease (13); glycogen storage disease VI (1); liver cirrhosis (68); Wilson disease (5); hepatopulmonary syndrome (1); Parasitic Liver Diseases (2); Hepatic Insufficiency (12); Hepatic Porphyrias (10); Liver Neoplasms (150); Liver Injury (3); Zellweger syndrome (13); visceral leishmaniasis (4); steatotic liver disease (91)
